# AORTA ENDOTHELIUM

Organism: Homo sapiens
Source: Enrichr library TISSUES Curated 2025
Set type: genes or proteins expressed in a tissue or cell type
Resource: https://tissues.jensenlab.org/Search

Genes (31):
AEBP1, ANGPTL4, ANTXR2, APBB2, CCL23, CLCN2, CLCN3, CLCN5, CLCN6, DNAJB6, DNAJC13, FBN2, FKBP5, FLNB, FN1, GNPDA2, ITGAV, MCAM, MIA3, NOTCH1, PHLDB2, PLOD2, POLR1A, PTPRG, RIPK3,
SAMD9, SECISBP2L, TCERG1, THBS1, TRPV4, TSC2
